# negative regulation of cardiac myofibril assembly (GO:1905305)

Organism: Homo sapiens
Source: miEAA, GO Annotations indirect mature

microRNAs (89):
- hsa-miR-6072
- hsa-miR-34a-3p
- hsa-miR-449a
- hsa-miR-4528
- hsa-miR-6715a-3p
- hsa-miR-26a-5p
- hsa-miR-6867-5p
- hsa-miR-106b-5p
- hsa-miR-3661
- hsa-miR-452-5p
- hsa-miR-183-5p
- hsa-miR-4668-5p
- hsa-miR-519c-3p
- hsa-miR-205-5p
- hsa-miR-548x-5p
- hsa-miR-548f-5p
- hsa-miR-548aw
- hsa-miR-4783-5p
- hsa-miR-145-5p
- hsa-miR-6891-3p
- hsa-miR-631
- hsa-miR-483-3p
- hsa-miR-449b-5p
- hsa-miR-19a-3p
- hsa-miR-8076
- hsa-miR-3666
- hsa-miR-888-5p
- hsa-miR-125a-5p
- hsa-miR-574-3p
- hsa-miR-371b-5p
- hsa-miR-186-5p
- hsa-miR-19b-3p
- hsa-miR-1468-3p
- hsa-miR-551b-5p
- hsa-miR-27a-3p
- hsa-miR-548t-5p
- hsa-miR-519d-3p
- hsa-miR-421
- hsa-miR-548az-5p
- hsa-miR-6715b-3p
- hsa-miR-130b-3p
- hsa-miR-5701
- hsa-miR-301b-3p
- hsa-miR-616-5p
- hsa-miR-548au-3p
- hsa-miR-302a-5p
- hsa-miR-155-5p
- hsa-miR-106a-5p
- hsa-miR-574-5p
- hsa-miR-519a-3p
- hsa-miR-301a-3p
- hsa-miR-203a-3p
- hsa-miR-454-3p
- hsa-miR-513a-5p
- hsa-miR-20b-5p
- hsa-miR-125b-5p
- hsa-miR-199a-5p
- hsa-miR-1260b
- hsa-miR-34a-5p
- hsa-miR-27b-3p
- hsa-miR-93-5p
- hsa-miR-154-5p
- hsa-miR-31-5p
- hsa-miR-146a-5p
- hsa-miR-548c-3p
- hsa-miR-670-3p
- hsa-miR-8062
- hsa-miR-144-3p
- hsa-miR-6731-3p
- hsa-miR-20a-5p
- hsa-miR-373-5p
- hsa-miR-34c-5p
- hsa-miR-144-5p
- hsa-miR-548g-5p
- hsa-miR-18a-5p
- hsa-miR-933
- hsa-miR-526b-3p
- hsa-miR-4799-5p
- hsa-miR-4295
- hsa-miR-17-5p
- hsa-miR-92a-3p
- hsa-miR-519b-3p
- hsa-miR-616-3p
- hsa-miR-5582-3p
- hsa-miR-130a-3p
- hsa-miR-204-5p
- hsa-miR-224-5p
- hsa-miR-182-5p
- hsa-miR-548aj-5p
